# viability: decreased (sirolimus)

Organism: Saccharomyces cerevisiae S288C
Source: Saccharomyces Genome Database phenotype annotations

Genes whose perturbation gives this phenotype (1):
- ATG39 (Atg39p): null, classical genetics, nitrogen starvation mimicked by rapamycin treatment, decreased viability under nitrogen starvation conditions PMID:26040717

Parent terms: is a viability: decreased
